GLB1L3 (Homo sapiens): relations recorded in curated interaction databases

GLB1L3 interacts with COIL (BioGRID) [PMID 33961781]; DPP9 (BioGRID) [PMID 26186194]; HSPA5 (BioGRID) [PMID 26186194]; HSPD1 (IntAct/BioGRID) [PMID 28514442, 33961781]; SIL1 (IntAct/BioGRID) [PMID 26186194, 28514442, 33961781]; UQCRQ (BioGRID) [PMID 33961781]; ZYG11B (IntAct/BioGRID) [PMID 26186194, 28514442, 33961781].